gonadotropin hormone-releasing hormone activity
Mus musculus, Gene Ontology annotations

The action characteristic of gonadotropin hormone-releasing hormone (GnRH), any of a family of decapeptide amide hormones that are released by the hypothalamus in response to neural and/or chemical stimuli. In at least mammals, upon receptor binding, GnRH causes the release of follicle-stimulating hormone (FSH) and luteinizing hormone (LH) by the anterior pituitary.

Identifier: GO:0005183
Synonyms: GnRH activity; gonadotrophin hormone-releasing hormone activity; LH/FSH-RF; LHRH activity; luteinizing hormone-releasing factor activity; luteinizing hormone-releasing hormone activity
Parent terms: is a hormone activity
Aspect: molecular function
Evidence codes: IBA biological aspect of ancestor; IEA electronic annotation; ISO sequence orthology

Genes annotated directly (1):
- Gnrh1 (gonadotropin releasing hormone 1): enables, IEA; IBA; ISO
